Gene set: r10 alar plate
Species: Mus musculus
Database: Enrichr library Allen Brain Atlas
Set type: genes expressed above or below the brain average in a brain structure
Resource: http://www.brain-map.org/

Up-regulated or higher (301):
Tas1r3, ZNF438, Wfdc9, Tns4, Ift54, Hoxa2, Ubxn10, Vpreb3, Hoxc4, Sh2d4a, Cd46, Cyp26b1, Zfp24, Oit3, Tmed6, Lfng, Osgepl1, Slc4a8, Rrh, Dnajb7, Rnase11, Hspb1, Cldn17, Ankrd60, Erich6b,
C11ORF70, Dusp28, Trim29, Pirt, Pla2g12a, Septin10, Xkr9, Entpd3, HIST2H2BF, Tbc1d12, Adap2, SLCO6A1, Mrpl19, Ibsp, Myom2, Golph3l, Tnfsf13b, Snx22, Arl9, Fbxo36, Mlxipl, Msn, A4galt, Gal, Nmu,
Etv3, Slc10a4, Mmp25, Ppil1, Mos, Gm2a, Il18rap, Myb, Pm20d2, Chrne, Odad2, Pla2g2d, Abcc9, Polg2, Tmc7, Layn, Rarres1, Nrf1, Acoxl, Pcdhb11, Htr5a, F2rl2, Calcb, Slc22a8, Thg1l,
Hars2, Ikzf4, C9ORF173, Bhmt2, Vsx2, Nfam1, Lrriq4, Gas2, Izumo1r, Adgrf1, Krt81, Gen1, Mc4r, Stat5a, Ly75, Phox2b, Ptprt, Rnaseh2a, Zc3h6, Slc18a3, Cnot6, Lrrc8e, Sema5b, Elf4, Fan1,
Rilp, Cst11, Troap, Ca13, Plcd4, Itgbl1, Faim, Lrrc34, Gfer, Sgpp1, Tagln2, Stk4, Lims2, Ggn, Il36b, Sertad3, Ppef1, Gimap1-gimap5, C15ORF48, Gabra2, Taf2, C12ORF71, Sart1, Arsi, Cnfn,
Adamts20, Sned1, Neurl3, Adamts5, Dhcr7, Paqr3, Glyat, Slc40a1, Trmt2b, Mpz, C16ORF95, Rabep2, Wnt5b, Pold3, Gemin7, Anxa2, C9ORF89, Iqsec3, Tbx6, Pdlim2, Cop1, Kl, Aass, Hoxa4, Cbx1,
Btg4, Tshb, Patl2, Cdh3, Txlng, Tmem171, Nfe2l2, Pknox1, Capg, Tmem43, Ift46, C16ORF54, Asb6, Fgf20, Atg16l2, Hoxc6, Pcdhb2, Rspo4, Aif1, Pms2, Shh, Mrrf, Usp54, Hepacam, Dbh,
C14ORF39, Hsd17b1, Gp2, Ptgfr, Pgf, Lgals1, Tsc22d4, Tomm40, Kcnj14, Slc26a7, Ccdc180, Samd4, Glod5, Slco1c1, Gja8, Nmral1, Ptcra, Pld5, Slc34a1, Atp1b4, Impdh1, LOC100132146, Ralgps1, Slc6a16, Dennd2c, Topors,
Kcna5, Pam16, Cd177, Kctd5, Ptpn18, Lyg1, TAS2R41, ZNF729, Pinx1, Drc10, Wif1, Cenpk, Mgat4a, Tnni2, Sync, Sfmbt2, Loxl2, KIAA1919, Vit, Zfx, Agbl1, Bcl7b, Plin2, C7ORF31, Bcam,
Prox2, LOC101928991, Thumpd2, Cacna2d4, Polm, Ppwd1, Hoxb5, 2510039O18Rik, Cradd, Kcnip1, ZNF384, Lsm6, Lpar6, Baz2b, Bmpr1b, Ing5, Zfp503, Prdm14, Sall3, Pfkfb1, Iqcf5, Nfatc2ip, Hoxb6, Cenpp, Rab38,
Frrs1, Fam170a, Morc4, Skp2, TAS2R4, Cep57l1, Pax8, Pgap1, C5ar1, Ubxn7, Vars2, Clybl, Ikzf1, Cpt1a, Timm17a, Taf13, Suox, Crlf2, Spata20, Afm, Gfus, Glud1, Ebf1, Cr1l, Dock8,
Nsun6, Hadha, Tprkb, C1ORF53, Hoxa3, Cd274, Spz1, Grik4, Pwwp3a, H2aj, Rnf20, A2m, Agtr1a, Ywhaz, E2f4, Hmgcll1, Abcc8, Bet1, Guca2a, C2cd2, Scube3, Chrnb1, H1f8, Caskin2, Ptpn7

Down-regulated or lower (300):
Aacs, Ablim3, Acad10, Acer3, Adipoq, Aldh3a2, Ammecr1l, Ap3m2, Apbb3, Api5, Arcn1, Arfgap3, Arid3b, Arl2bp, Armcx2, Arpc3, Atad1, Atg13, Atp6v0d1, Atp6v1f, Aup1, Bbs4, Bbs9, Bcap29, Blk,
Bod1, Brip1, Brox, Bzw1, C12ORF10, C12ORF45, C17ORF85, C19ORF43, C2cd4c, C6ORF62, C7ORF43, Ca4, Cabin1, Cbx7, Cby1, Ccdc92, Cd69, Cdc42ep2, Ckap5, Clp1, Cnpy3, Cog2, Commd3, Comt, Copz1,
Coro1b, Cort, Cotl1, Cpa3, Creb3, Crhbp, Csnk1e, Cxxc4, Cybb, Cyc1, CYP3A5, Dcaf1, Dcaf13, Dclre1b, Dctn3, Ddx24, Ddx39a, Deaf1, Dgkg, Dhx30, Dnajb11, Dnajc10, Dnajc4, Dolpp1, Dvl1,
Dync2li1, Ebi3, Echdc1, Ect2, Edc4, Eif3l, Eif4e2, Eif5a, Elf1, Elfn2, Enox1, Eps8l2, Esco1, Etf1, Exosc7, Fam110a, Fam20b, Fermt2, Fga, Fkbp1a, Flcn, Flrt1, Fmo1, Foxo3, Fry,
Gabra1, Gabrb2, Gal3st1, Gamt, Gapvd1, Gast, Galt, Gjb4, Glt6d1, Gpr50, Gps1, Gramd1a, Grn, Hbs1l, Hcfc1, Herc1, Hnrnpk, Hook2, Hsd3b7, Hsp90aa1, Inha, Iqgap1, Isca1, Ivns1abp, Kbtbd7,
KIAA0226, Kif18a, Klhl17, Klhl20, Kras, Kti12, Lactb2, Lbh, Lect2, Lin37, Lmbrd1, LOC100506944, Lrrc45, Lrrn3, Luc7l, Map3k10, Mat2a, Mau2, Mccc2, Mcrip1, Med27, Mettl16, Mfap3, Mical2, Mis12,
Mkrn2, Mlycd, Mprip, Mrps16, Mrps26, Mrps27, Mrps31, Mta1, Mtif2, Mttp, Nck2, Ncoa3, Ndel1, Neil1, Nell2, Nhlh2, Nlk, Nme7, Npepps, Nudc, Nudt3, Olfml3, Or4q3, Otos, Oxsm,
P4ha1, Pa2g4, Pafah1b2, Palm, Pank1, Park7, Pcbp4, Pdcd5, Pdcl2, Pdzd4, Pdzrn4, Pex3, Phlda1, Phtf2, Pik3ip1, Pip4k2b, Pkm, Pla2g4e, Plekha7, Polb, Ppp4r4, Prr12, Ptges2, Ptprn2, Pxdn,
Pygo1, Rab24, Rac1, Rap2a, Rarg, Rbm34, Rce1, Rchy1, Relch, Rfwd3, Rhbdl1, Rnasek, Rnf14, Rnf180, Rpl11, Rpl13, Rpl22, Rpl28, Rps14, Rps3, Rtl6, S1pr1, Sdhc, Selenom, Selenow,
Senp2, Senp6, SERPINA1, Setd3, Setx, Sfi1, Sfxn2, Sh3rf2, Slc1a5, Slc25a27, Slc25a42, Slc39a10, Slc61a1, Smap1, Smap2, Smg7, Snrnp70, Spats2, Spcs1, Spred1, St18, St3gal4, St6gal2, Stat6, Stk16,
Sun1, Syngr1, Sys1, T, Tbc1d13, Tbc1d8, Tdrd5, Tef, Tln1, Tm4sf5, Tm9sf3, Tmco6, Tmed10, Tmeff2, Tmem132a, Tmem183a, Tmem200a, Tmem245, Tnfrsf17, Trit1, Trpt1, Tsga13, Ttk, Ttc5, Tubgcp2,
Tubgcp3, Tubgcp5, Tusc3, Ube2d3, Ube2h, Unkl, Upb1, Upk3a, Usp4, Vmac, Vps26a, Vps33a, Vti1b, Wdr26, Wdr48, Wdr5, Wrnip1, Xpc, Zap70, Zfp280d, Zfp287, Zgpat, Zmynd11, ZNF236, ZNF644
